# clathrin-coated endocytic vesicle

Organism: Homo sapiens
Source: Gene Ontology annotations
Aspect: cellular component
Evidence codes: IBA biological aspect of ancestor; IDA direct assay; IEA electronic annotation; ISS sequence or structural similarity; NAS non-traceable author statement; TAS traceable author statement

A clathrin-coated, membrane-bounded intracellular vesicle formed by invagination of the plasma membrane around an extracellular substance.

Genes annotated directly (19):
- CLTC (clathrin heavy chain): is active in, IBA | located in, NAS PMID:25898166
- CTLA4 (cytotoxic T-lymphocyte associated protein 4): located in, IDA PMID:15814706
- AP2A2 (adaptor related protein complex 2 subunit alpha 2): located in, NAS PMID:25898166
- RAB35 (RAB35, member RAS oncogene family): located in, IDA PMID:16950109
- AP2A1 (adaptor related protein complex 2 subunit alpha 1): located in, NAS PMID:25898166
- AP2B1 (adaptor related protein complex 2 subunit beta 1): located in, NAS PMID:25898166
- INPP5F (inositol polyphosphate-5-phosphatase F): is active in, IBA | located in, IDA PMID:25869669; IEA
- AP2S1 (adaptor related protein complex 2 subunit sigma 1): located in, NAS PMID:25898166
- PICALM (phosphatidylinositol binding clathrin assembly protein): located in, NAS PMID:25898166
- MYO1E (myosin IE): colocalizes with, IDA PMID:17257598
- MYO6 (myosin VI): colocalizes with, IDA PMID:11447109
- CLTCL1 (clathrin heavy chain like 1): is active in, IBA | located in, NAS PMID:25898166
- AP2M1 (adaptor related protein complex 2 subunit mu 1): located in, NAS PMID:25898166
- LMBRD1 (LMBR1 domain containing 1): located in, IEA | part of, ISS
- CLTB (clathrin light chain B): located in, NAS PMID:25898166
- SFTPA2 (surfactant protein A2): located in, TAS; IEA
- CLTA (clathrin light chain A): located in, NAS PMID:25898166
- SFTPA1 (surfactant protein A1): located in, TAS; IEA
- CEMIP (cell migration inducing hyaluronidase 1): located in, IDA PMID:23509262

Genes annotated directly: located in, TAS (5):
SFTPD, SFTPC, DVL2, SFTPB, SFTA3

Further genes annotated to more specific terms (69):
ADRB2 APOB APOE AREG AVP AVPR2 BTBD8 BTC CD207 CD3D CD3G CD4 CD74 CD9 CFTR CHRM2 EGF EGFR EPGN EPS15 EREG FCGR1A FCGR1BP FZD2 FZD4
FZD5 HBEGF HLA-DPA1 HLA-DPB1 HLA-DQA1 HLA-DQA2 HLA-DQB1 HLA-DQB2 HLA-DRA HLA-DRB1 HLA-DRB3 HLA-DRB4 HLA-DRB5 IGF2R IL7R KIAA0319 LDLR LDLRAP1 LRP2 M6PR RAB5A ROR2 SCARB2 SGIP1 SH3GL2
SLC18A3 SLC2A8 STON1 STON2 SYT1 SYT2 SYT9 TBC1D5 TF TFRC TGFA TGOLN2 TYRP1 VAMP2 VAMP3 VAMP4 VAMP7 VAMP8 WNT5A

Identifier: GO:0045334
Parent terms: is a clathrin-coated vesicle; is a endocytic vesicle
Child terms with annotated genes: clathrin-coated endocytic vesicle membrane (76)
